polyclonal hypergammaglobulinemia
Xenopus tropicalis, Alliance of Genome Resources disease annotations

Identifier: DOID:2344
Parent terms: is a plasma protein metabolism disease
Evidence codes: IEA electronic annotation

Associated genes (1):
- copg1 (COPI coat complex subunit gamma 1): implicated via orthology, IEA based on Copg1 (Mmu)
